# CEBPB-20176806-THIOMACROPHAGE-MOUSE

Organism: Mus musculus (genes given as human orthologs)
Source: Harmonizome dataset ChEA Transcription Factor Binding Site Profiles
Set type: transcription factor binding site profile
Association: gene-transcription factor binding site profile associations from low-throughput or high-throughput transcription factor functional studies
Measurement: association by data aggregation

Genes (1423):
IKZF1, GTF2H4, EFNA2, FOXF1, SNAPC2, EPHB4, EIF3B, PHF23, PDLIM4, EEIG1, RNF24, LYST, AMBP, QTRT1, ING3, FMNL2, IGSF9, PTMS, RCC1, PSME3IP1, ENPP4, TRAPPC4, NFAT5, OR2D2, RELA,
BAIAP2L1, ABHD3, SRRM2, RD3, GAS7, MIS12, PRND, BTN2A2, SDHAF2, MED9, CD47, LYRM7, DNAJC5, TMBIM6, STK36, GRAMD2A, ALKBH5, PHOSPHO1, XPO5, ANKRD52, CZIB, SET, PCK1, TNFSF13B, CXCL16,
CHIA, DENND6B, FRG1, CCDC88A, PTPN2, SNORD64, SPMIP10, PEDS1, WDR11, P4HA1, COL10A1, TMEM72, PIGV, GRK2, ALLC, GABARAPL1, MALAT1, GNG3, PIM3, C4orf17, GFRA1, HARS1, LILRB3, S100A4, BCL6B,
IFNA4, MTMR4, ADAM1B, ZFR2, NOD1, B3GNT1, PLEKHF2, PPIA, CBX1, AVPI1, DLC1, VPS28, MBD2, BATF3, GSDMA, ZNF627, MIR186, UQCC1, RHOT1, AGPAT5, NDUFS8, KCNE2, WDPCP, GABARAP, MED20,
COQ8B, RND1, AP2B1, TMPRSS7, TAFA3, RPN1, KLHDC10, FSCN2, HMGB1, CHPT1, ATAD5, DCUN1D3, CCDC86, UNK, TTC39C, SLC3A2, ADAMTSL5, ATOSB, AQP3, NUDC, CCT4, INPP5K, KCTD5, ABCA2, ZNF384,
XKR7, ANKRD40, CUEDC2, ZFP14, IFT57, CBX8, ANXA6, ZSCAN10, DUOXA1, NAGLU, VPS35, NAE1, VASH2, PGLYRP4, TGM5, SYNDIG1L, MTMR11, CLCF1, ANK2, BEST1, PPP1R14B, GTF3C2, CARMIL2, HSD17B2, SSMEM1,
UNC5A, NIFK, DBNL, SETDB1, SCN3B, FOXJ1, TP53BP2, CDH16, MEX3B, ZNF729, TSPYL3, CAMTA2, SPAG4, SHD, CASP6, LYRM9, ANKRD6, SCARNA6, DRG2, CCDC69, ADAMTS6, SLC26A2, TTC9C, GPR3, GTF2E2,
DIRAS2, DTX4, IQCC, OXCT1, ADCY9, CNOT8, YTHDF1, PPARGC1B, CCR3, TEX44, SLC16A10, ALPK3, SSH2, IL3, HMG20B, CLEC4E, VPS37C, HS3ST2, ANXA3, CLEC12B, MIR504, CYRIB, IL1R1, OR4M1, MLEC,
MCEMP1, ZBTB1, NPHS2, EXOC6, SF3B4, CSGALNACT1, C16orf86, RTN4RL1, MIR29A, NEPNP, SLC29A3, NIBAN2, CSF2RB, MIR511, SLC25A11, CDC25B, SYNJ2BP, IRAG1, PM20D1, SLC4A9, TLX2, SNX20, HNRNPK, SLC6A4, ANKRD49,
EBF3, C12orf57, NDUFA11, COXFA4L3, PELI1, POLD4, VANGL1, ZZEF1, AIP, CCL4, ALOXE3, SCO1, ORM2, FLYWCH1, PDXP, DHRS13, ATP6V1C1, NEURL4, MYO1G, SNAPC5, OR10H3, PITPNM1, SNHG12, MXRA7, SLC38A10,
TFRC, MNT, CSNK1G1, DTNBP1, STAR, HLA-A, PIGX, PDRG1, AQP8, EFEMP2, TGIF1, CNIH4, XIST, GPR84, LY6E, NCKIPSD, SNRPC, ROR1, ENO3, THBS1, TTC39A, RPS14, TMX4, SNORD90, GNAQ,
CLCA4, OR51S1, CREB3L3, CBFA2T3, MRPL55, CCNDBP1, CELA1, UBTD1, ITPRIPL1, PNMA3, DMP1, CCDC158, ATG4D, TRIO, CNP, GPR137C, ACTR3, LARP1, PIGW, AGER, ZSCAN30, C1S, CTRL, LIME1, NQO2,
BIN1, ADPRS, FBXO24, SCIMP, TGM1, PSMD9, TMPO, TAF15, NUFIP2, NCF4, NARS1, TGFBR1, C1RL, MLXIP, SSH3, MAP3K11, MMP8, TCF12, SDR42E1, MTVR2, ZHX1, CDH3, POLDIP3, NDRG3, ATP13A2,
B3GNT3, ITGA7, FNIP2, VWA3A, DQX1, ANO6, ADIPOR1, CLMP, CIMIP4, IRGM, TTC19, SECISBP2, USP27X, TTC33, AIM2, CYSRT1, OVOL2, PDE6H, ITGA8, STK11, PIWIL4, CPEB4, SAXO6, CENPU, FZD7,
NUDT15, SEMG1, NLRP5, PCYOX1, MC1R, KANK3, FABP12, NASP, RAB8B, CELF5, CCDC28B, SIN3B, SEMA3G, SIPA1, DGKZ, EVA1B, KDR, CACNA2D3, RBM47, PRSS45P, CAVIN1, ZRANB3, PFDN5, GAS2L3, XBP1,
ZBTB25, TSPOAP1, ZHX2, MRC1, NR3C1, PCSK9, TNNC1, CEP170, FABP5, COG8, CD28, GPC3, MPZL2, ZNF205, GRIN3B, MYL6, CEMIP2, ARID3A, MARVELD1, DYNLT2B, BCL2L10, ACHE, PEX2, SPATA7, LIN54,
PRCP, CACNB1, AHNAK, ARHGAP26, PDIA4, APOF, NUAK1, MMP13, METTL21C, FAM3B, LTBP4, SERPINI1, COPS4, LCP2, AREL1, MRPL35, SMARCD1, IL15RA, CD300LB, ACY1, DUSP1, BGLAP, DCLRE1C, MTBP, TMOD3,
EMC7, TBC1D8, RGS1, NAP1L1, GPBAR1, RBKS, STBD1, HJV, CDKN3, RPRD2, STOX2, CHCHD6, CLPS, NINJ1, EIF2AK3, WEE1, TBC1D5, PSAP, ACAA1, MIR185, SRF, PCDHGC4, GGA3, TLR1, PIP5K1C,
C17orf107, SLC25A24, ALDH3B1, HMGCS2, ATF4, DIO3, SENP3, CXCR1, RNF180, RPS24, OGG1, KLHL27, RPL10A, MIR103A2, ARHGEF37, TRMU, WDR90, PLEKHM1, SNORD87, SEMA3B, GJA10, COX15, STX11, TBXAS1, AGBL5,
TUBA1C, FBXL6, EVI5L, GSTM2, CLDN23, SLC30A2, PLEKHG6, P2RX3, DLX2, NOL7, MDFIC, OR9A4, MAP7D3, CPT1B, C4B, OR52A5, PLXNA1, F10, VAMP5, CAPN11, FANCA, FBXO34, COL23A1, MRPS10, SCOC,
CDCA2, TBC1D23, RBP7, RHOH, ASPG, RCHY1, MYL6B, BATF2, ZNRF2, LPXN, CCNF, NEU2, FOXO3, NLRP3, ABHD5, MIGA2, CHURC1, LRRK1, CARMIL1, TOR4A, CDK17, SMYD3, MGRN1, GADD45G, GRB2,
TREX2, NEAT1, BAIAP2, TEX14, MIR135B, DHPS, ADGRE4P, CFL1, RDH11, THRA, RTN4, SERPINB7, FNBP1L, PAPLN, MCAM, ACKR1, SP140, PCID2, TRIM8, ABTB2, DYNLRB1, TMEM229B, MAP4K2, PRSS23, CREB5,
ANP32E, GATA5, ROCK2, ARHGAP27, PYGO1, NPL, COQ2, NKAPD1, SERPINA9, ZNF746, FASLG, CLIC6, PTPN13, ACTL10, EPAS1, METRNL, TNFRSF11A, RCN1, PIGM, NGEF, PPIP5K2, CASP1, THOC1, MTMR6, CACNA1S,
FBXO22, GP5, DPYS, SON, USP21, WIPF2, GPM6B, MYO1A, SHISA5, FOXL2, TMEM126B, CHRNA9, TRIM46, PPP2R3C, HNRNPF, CMAS, TMEM247, COX14, CYB561A3, CYTIP, SCARB1, RXRB, CARNS1, OSCAR, PPP1R13B,
GARIN1A, ZC3H14, EXTL1, MIF4GD, TRIM75, OLR1, ISLR2, IFI30, CACYBP, SEC14L5, AKNA, MIP, AXDND1, TP53, SNX22, THBD, UBXN1, MTERF2, ST7, SPATC1, HSD17B8, TNFRSF1A, CD79B, LYN, DLGAP4,
PPME1, TXNRD3, ZNF316, RCN2, KLF6, GAR1, GALNT10, CTU2, SRSF9, RCC2, IL17B, PRMT2IP, ROMO1, INSYN1, CCT7, GPR61, ELAPOR1, PRR23A, KIF1B, RUFY1, ST6GAL1, ENY2, ANLN, UBASH3B, CCL7,
EIF2AK4, NOL4L, AGPAT1, MED30, CNPY2, KNG1, CISH, ITM2B, AMD1, MMP12, HCAR2, MAN1B1, CASP4, FYB1, PYM1, SST, SPINT4, PPRC1, TNRC6B, CLCNKA, EHD1, PRKD3, BTBD2, CRYGD, ARHGEF2,
ZNF18, ANXA9, NKD2, NCKAP1L, POM121, SYT11, NF1, USF1, TCN2, SLC46A2, ANKRD42, SDHAF3, SPIC, TMEM115, F7, SACK1F, WDR31, LIPC, MERTK, GRINA, AFG2A, ECEL1, TMEM52B, TRMT10A, VPS11,
FBXL12, REEP5, CLHC1, DOCK5, RNFT2, MARVELD3, CYP17A1, NT5C, FANCL, OSM, FBXO48, FBXL21P, CHRM3, EIF2AK2, RELL1, MNAT1, KDM6B, USP48, CORO1B, TNFAIP3, ZKSCAN3, ARF5, KHK, MAP4K5, DHRS7B,
RGS19, LOXL3, TIGD4, CREG2, TMIGD1, DUOX1, PRTN3, SIPA1L3, TAGLN, INPP4B, TYW2, RAB17, CAPN2, EIF4A1, COQ9, RNF166, LECT2, WDR18, GBP2, EBAG9, MRPL33, GABPB2, FAM53A, PER1, NOTCH1,
PCDHGA5, CEBPE, RBM34, DYRK3, GCNT3, LILRB4, KRAS, TAF5L, IL17RE, ADGRF4, NOS2, DHRS2, CD300LD, GGA1, BCL2L1, GUCY2C, ASAP1, BACE1, MPO, DPEP2, H3C2, SGSH, SLC35G2, SLC35A4, PAQR7,
MIR379, GRIP2, SLAMF9, WDSUB1, HAAO, LAMP1, NDUFAF7, HES5, GTF2B, CHST3, C10orf53, PXYLP1, KCNN3, TOMM20, GCNT1, SERPINB2, ETV6, TMCC3, TMC8, FCGR1A, STAMBPL1, NT5C3A, RASGRP2, MAP3K14, ZMYND8,
SPON1, UROS, RAB43, MYB, FGFBP3, SRPK1, ATF3, CAPRIN2, PPAN, LDB1, SH2D2A, MAP3K3, S1PR4, TXLNA, UBB, GLTP, GAPDH, TPSB2, KNOP1, TRIAP1, CLEC5A, COMMD5, SRSF3, TPD52L3, IL10RA,
TUBA1A, GADD45A, ZDHHC5, CLEC10A, STXBP6, TAF1B, FCRLA, APPBP2, TRIR, CATSPERG, CHST12, ATP13A3, PHB1, VEPH1, SALL1, DPP8, FPGS, TNIP2, VIM, RFX2, MYCBPAP, ANAPC11, CAPZA2, CLUH, PI15,
EGR2, COQ8A, NHLH1, RAB29, YBX2, LFNG, SEC16A, MXI1, CD302, INSRR, PCSK7, LMAN1L, EPM2AIP1, THUMPD2, ZFPM1, CDCA5, DSE, CLN8, GAN, TSPO, CDH15, ELAVL3, BAD, FBLIM1, UBE2V1,
SERTM1, SOAT2, MLLT1, WBP1L, EWSR1, TPPP, AURKB, ASH1L, SNORD7, RETREG3, B4GALT3, SSB, SH3BP5L, ARHGAP45, RNF26, EMC10, MAP1B, PHLDA1, ACBD4, ARHGEF28, AGBL3, AP2M1, STAT6, NOD2, DRAM1,
GART, FYCO1, TMCC1, PYGB, ATMIN, GALNT14, MAP10, WDR24, ATP6V1F, BTN1A1, LMNB2, TRA2A, PIK3R5, MRPS18A, SH3GL3, ADRB2, ATP2B1, MPG, LMO4, ZNF226, NAA80, SETD5, MMP28, SELL, PRR29,
ADH4, TRIM14, CBR1, PLEK, KCNK5, TSLIG1, CD300C, UBE2N, SOX6, COX7A2, TMEM134, SOAT1, IFT20, OS9, VWF, ZAP70, SLC35G6, UGT1A10, POLRMT, SGTB, COL1A1, ZNF420, ATP11A, SH3PXD2B, TMED7,
ITGB2, TFEC, TNFSF12, ZNF174, BAHD1, RTP2, CRIPTO, TNXB, ZNF664, ITPKB, NPAS2, TNFAIP8, TRIM16, FXYD4, NCOA6, SNORD2, ATP8A2, RPRD1B, MAPRE3, BRF2, NDST1, CLASP1, KCNAB3, IL27RA, DGAT1,
DDIT3, SNORA21, DNAAF2, MTRF1L, TEKT3, SNRPE, TPT1P1, GEMIN8, TBC1D22A, FAM120A, SELENOP, TTC24, STAT4, DOCK8, TULP4, IL36RN, MIR499A, FAM149B1, B9D1, PPIL6, ATCAY, NAGS, NHERF1, MAML1, IGF2BP2,
VSIG8, DNAJC7, BACE2, CADM3, PDHX, SMAD3, ABCC3, TDRD7, ENTPD7, SEPTIN8, DNAJC28, GPRC5C, NOTCH3, PLPBP, RAD51D, LRRC8C, DERL2, RAB1A, HHEX, RHBDL1, KLHL23, IL10, HES7, ADIPOQ, TGFB2,
MRPL11, DEGS1, PITPNA, CPLANE2, PNPT1, RAC1, EIF3G, NCBP3, DNASE1L2, CATSPERH, HM13, ZER1, ITPRIP, RUNX1, LARP4B, MDK, SMARCD2, PRR15L, CANT1, WDR70, OR2B6, FDXR, TDRD9, ZNF616, TNIP1,
APOBEC1, UGT1A1, DNAAF10, JMJD8, TMEM231, OOEP, PCBP2, RET, CTNNBIP1, CUL2, C1R, SLC38A2, FLRT3, GFM1, GANC, FAM76A, ZP3, CATSPER4, CIROZ, MTHFD1L, GSN, CDC42SE1, ZRSR2P1, RPIA, TMEM53,
ANK1, FEN1, SLC22A7, TIMM22, PRR11, EIF3J, ACTA2, ASXL2, EVI2A, CKAP2L, ABCA17P, NPY, FOSL1, HAX1, TMEM216, IGFBP7, SLC20A1, SYNC, SKI, HTRA2, JMJD6, CMTR1, FRMD8, DZIP1, CCL1,
NMNAT1, CWF19L2, CLEC4D, CDC25A, TATDN2, GLDC, METTL13, CIMIP2B, SPTBN1, DAXX, RAB7B, RUFY4, COL7A1, ZZZ3, FBXO41, COX6A1, TRPV2, LTA4H, MMP27, SIGLEC1, PTPRO, ATP5IF1, POLR3GL, CD9, SDK2,
RBPMS2, CDO1, WDR19, MYO1C, ING1, SDCBP, HCRT, CLEC12A, KLHDC9, RAB4A, UTP4, BHLHE23, NFE2, SLC39A7, SLC49A3, SMARCC2, ADORA2B, CARM1, MIR130B, RECQL5, AQP9, ST3GAL4, NFKBIL1, PIP5KL1, SERPINC1,
RPS19BP1, ARHGEF33, DPP3, BTBD17, UGT1A9, PABPC1L, PDS5A, GNB3, DTL, RAPSN, CDPF1, MAEA, TREM2, ZNF213, BHLHE41, TOMM6, LZIC, MIR142, TBC1D10C, ZDHHC18, PPP1R14D, MKS1, SLC25A45, TUBA1B, C1QTNF1,
VASN, BORCS6, ATOH7, AZIN1, FABP9, PTP4A1, MIR543, TTL, SF1, CD300A, DNAH1, AOPEP, MLLT11, SRPRB, MS4A7, MIR22, IRF5, MANBAL, EXOSC4, MIEN1, JPH2, EPS8L1, C9orf85, CDC6, CIZ1,
TATDN3, ACOXL, NECTIN4, SERPINA12, IL20RB, VMP1, DUSP28, UGP2, DNMT1, MPHOSPH9, PHGDH, CHD2, NDRG4, MTO1, RAPGEF6, TNFSF15, TRMT44, TFEB, MAGOHB, CHST5, LUC7L, PLD2, C2CD4C, C1QTNF4, CALCA,
TGFBR3, IFRD2, NAT10, CBX4, CDK2AP2, PPA1, VOPP1, SCGB1A1, RAB3IL1, DUSP16, SERPINB5, UBE4B, AMER2, SLC1A2, PRR13, PTGES, DCAF15, IZUMO4, ADAMTS7, ARHGEF11, MET, UCK2, SCIN, CELA2A, ENKUR,
MIR21, SCTR, PISD, CXCR5, NAA25, OGFOD2, FAIM2, PEX3, GFPT1, ITSN1, TUBD1, KGD4, NHLH2, PLA2G2E, ALOX12, AZGP1, FADS1, OR51E1, HGF, GNAT2, AIRIM, CCNB1, ANAPC1, CGREF1, PRR3,
LYZ, COL27A1, XPA, HABP4, PHF12, MATN4, CDH23, OR52N4, SLFN12L, CEBPB, SMCR8, NR4A3, HNRNPUL2, PGK1, TMEM144, TLE5, UBL3, MRGPRX2, FMNL1, RPL3L, IP6K3, S100PBP, ICA1L, DNAH8, GNA13,
BRD2, AMZ2, CCL2, FBXO47, TCF25, ANKRD45, NAXD, C10orf62, BCL2L13, TBC1D14, HVCN1, GPT, RPE, NPTN, HDHD3, BCO2, PDCD1LG2, PCSK1, TST, RRP1, UNC45B, MYO1E, TBX21, GSTK1, PDC,
OXR1, AQP12A, WFDC11, ANKRD34C, CSNK2A2, GBGT1, PSMB6, MMP21, RAB37, MRPL21, H3C8, GCHFR, GBP4, MATN3, POLR1A, TMEM109, B4GALT6, RHOBTB3, TRIB1, POMGNT2, PEF1, SLC6A18, POLE, FOXO1, KLRB1,
PTGIS, FAS, GON4L, GCC2, METTL18, PLA2G3, SPDL1, GCNT2, CXCR6, SENP2, TARS2, PLEKHH1, MYD88, TMEM245, SLC25A25, CDNF, NME2, FCGR2B, PLD1, H2BP2, OR51B2, TWF2, R3HCC1L, APP, MAN1C1,
CALB2, DUSP12, MIR758, CNR2, PLEKHO1, FGD4, TMEM121B, BCCIP, CTSK, CCDC122, HEXIM2, MCIDAS, DSPP, SRARP, AMT, ZMAT5, DLGAP2, ASGR2, CTDNEP1, RAB20, UNC93B1, ECSCR, HEATR9, RAB42, SNORD83B,
ABHD15, PROX2, C4orf36, NBEAL2, GNAI3, GPSM1, MRPL28, DVL2, TOMM20L, SLC61A1, EPHB3, MGAT5, SMARCA5, LIN28A, OSBPL8, PHF14, TMPRSS9, FGL2, CS, RAVER1, SEMA3F, TAF1D, TP53INP2

Study: PMID:20176806
